Gene list: alpha-subunit
Species: Homo sapiens
Database: Harmonizome dataset Phosphosite Textmining Biological Term Annotations
Set type: biological term
Association: protein-biological term associations by occurrence of biological term in abstracts of publications describing phosphosite on protein
Measurement: association by text-mining

Genes (49):
- PRKRA (protein activator of interferon induced protein kinase EIF2AK2)
- BCKDHA (branched chain keto acid dehydrogenase E1 subunit alpha)
- MAPK1 (mitogen-activated protein kinase 1)
- CFTR (CF transmembrane conductance regulator)
- EEF2 (eukaryotic translation elongation factor 2)
- SCN5A (sodium voltage-gated channel alpha subunit 5)
- KCNQ1 (potassium voltage-gated channel subfamily Q member 1)
- CEACAM1 (CEA cell adhesion molecule 1)
- TP53 (tumor protein p53)
- RYR2 (ryanodine receptor 2)
- ATP1A1 (ATPase Na+/K+ transporting subunit alpha 1)
- EIF2AK2 (eukaryotic translation initiation factor 2 alpha kinase 2)
- AP2M1 (adaptor related protein complex 2 subunit mu 1)
- FDX1 (ferredoxin 1)
- STK11 (serine/threonine kinase 11)
- STAT1 (signal transducer and activator of transcription 1)
- NR5A1 (nuclear receptor subfamily 5 group A member 1)
- PRKAA1 (protein kinase AMP-activated catalytic subunit alpha 1)
- IRS1 (insulin receptor substrate 1)
- CCNH (cyclin H)
- KCNMA1 (potassium calcium-activated channel subfamily M alpha 1)
- IL7R (interleukin 7 receptor)
- ACACB (acetyl-CoA carboxylase beta)
- PRKAA2 (protein kinase AMP-activated catalytic subunit alpha 2)
- F5 (coagulation factor V)
- CAMK2A (calcium/calmodulin dependent protein kinase II alpha)
- MAPK14 (mitogen-activated protein kinase 14)
- PRKAB1 (protein kinase AMP-activated non-catalytic subunit beta 1)
- CGA (glycoprotein hormones, alpha polypeptide)
- STAT5A (signal transducer and activator of transcription 5A)
- SCNN1A (sodium channel epithelial 1 subunit alpha)
- RGS19 (regulator of G protein signaling 19)
- MAPK3 (mitogen-activated protein kinase 3)
- KCNA2 (potassium voltage-gated channel subfamily A member 2)
- PGR (progesterone receptor)
- EIF2S1 (eukaryotic translation initiation factor 2 subunit alpha)
- STAT3 (signal transducer and activator of transcription 3)
- ACACA (acetyl-CoA carboxylase alpha)
- LRRC7 (leucine rich repeat containing 7)
- GNAI2 (G protein subunit alpha i2)
- MEP1B (meprin A subunit beta)
- OPRM1 (opioid receptor mu 1)
- SIK1 (salt inducible kinase 1)
- GRK1 (G protein-coupled receptor kinase 1)
- EIF4EBP1 (eukaryotic translation initiation factor 4E binding protein 1)
- PLN (phospholamban)
- KCND2 (potassium voltage-gated channel subfamily D member 2)
- AKT1 (AKT serine/threonine kinase 1)
- LIFR (LIF receptor subunit alpha)
